# cye-1

Organism: Caenorhabditis elegans
Source: WormEnrichr library Gene Interaction Hubs BioGRID 2018
Set type: interaction partners of the named gene

Genes (10):
sem-5, bar-1, egl-15, lin-35, let-756, sos-1, let-60, daf-2, sma-6, let-23
